Regulon: CBF1 binding targets (part 1 of 2)
Species: Arabidopsis thaliana
Database: Plant Cistrome DAP-seq (O'Malley et al. 2016)
Family: AP2EREBP
Product: C-repeat/DRE binding factor 1
GEO sample: GSM1925054
Assay: DAP-seq on PCR-amplified, unmethylated leaf genomic DNA
Peaks: 11600
Target rule: peak summit from 1,000 bp upstream to 200 bp downstream of the gene start

Genes with a peak near their start (3691):
UDG4, AT3G10526, AT4G38260, AT2G03110, AT1G32928, AT5G18260, AT1G66870, TBL23, AT1G55546, ZIP5, AVA-P2, AT2G05060, AT5G11225, AT5G58000, WOX13, AT2G29654, AT3G24510, AT5G03837, AT2G20590, STV1, AT1G10090, BGLU25, mtACP3, AT1G73810, IPT3,
AT5G15520, ST2A, AT2G28450, SULTR1;3, AT1G27100, VDAC4, NF-YA10, AT4G06744, AT3G11180, AT2G21700, AT1G63310, AT2G22070, AT1G71420, AT2G39710, RHS8, AT5G07970, AT3G15260, SCL21, HB18, PRA1.E, AT1G80550, RANGAP1, AT4G23620, RAD23B, AT4G32930,
AT4G01640, BBX32, AT1G22065, AT3G60810, PCL1, AT2G41730, AT3G54400, CDC48C, MIR835, AT1G50060, AT4G28930, cpHsc70-2, RARE1, AT5G64090, MIZ1, AT4G16980, DAR4, AT2G40233, AT2G21690, CYP77B1, AT3G49830, AT4G19410, AT1G26650, AT4G14620, ACD32.1,
AT3G32200, AT2G01680, AT1G68570, AT1G69480, AT2G01021, AT4G30097, AT1G04910, AT1G77620, AT1G29670, AT1G33010, OEP7, RTNLB13, AT4G33905, SGT1B, AT1G26490, AT5G13030, AT5G61990, CYP71A13, BAM6, AT2G32090, AT5G57310, COQ3, AT5G15750, GPP1, OZF2,
AT3G27865, AT5G49555, AT1G09820, AT4G16410, AT5G54850, AT3G17675, AT4G34800, AT1G11100, RLK902, AT1G73920, AT3G07830, AT2G31010, AT3G01620, AT2G47844, PLSP1, GRP9, AT4G31760, eIFiso4G1, SNRK2-8, AT1G60380, EMB2423, ENODL1, PRP40C, AT1G70150, AT5G17847,
AT1G17545, DPA4, AT3G45260, AT2G05510, AT5G54210, AT3G06320, AT2G29520, AT5G41280, XXT4, CPK25, AT1G64500, AT3G53600, TGA3, SHT, ILP1, AT5G54300, AT3G48450, MEE44, RHON1, AT5G42210, ZFP8, AT5G63130, AT1G10410, AT2G21385, AT5G14011,
AT5G16210, AT5G10400, AT1G09483, AT5G26912, AT5G28550, XXT5, MSR2, ERD10, PFK5, AT1G54575, EDM2, AT4G09587, PnsL2, AT3G02290, AT1G78530, AT1G80640, AT5G48655, AT3G62960, CYP705A13, AT2G38365, AT2G05995, AT5G42655, AT1G53039, TRXF2, ACD1-LIKE,
AT2G47610, AT1G12244, AT5G39785, AT5G18525, SNRK2.1, MUR3, GH9B7, ZEU1, AT4G21580, AT1G74370, AT1G45165, HAC5, EXL4, ARC6, MSD1, AT1G63230, CIL, AT5G45730, UMAMIT44, AIRP1, VPS37-1, NEK6, AT3G44800, AT1G11765, TFIIIA,
GPDHC1, AT4G29390, AT5G62860, MGT4, AT1G15590, AT2G42100, APRL4, SYTA, AT3G28223, AT4G32800, AT5G67510, WIN1, HIPP20, AT2G12290, PHT3;3, PES2, AT2G21180, AT2G16800, AT5G04267, AT4G16450, AT4G09012, AT5G20890, AT1G73180, EXLA3, CSLG1,
AT5G58750, AT4G14840, AT2G33705, CYP76C4, AT4G10270, MCM10, OEP37, emb1473, ATAF2, EMB2219, AT5G01280, AT5G47090, AT4G00030, PUB18, AT2G25130, LCR72, AT2G23120, AT5G03660, AT1G28690, AT5G20160, AT3G60450, AT1G14670, AT5G18710, AT1G47920, AT3G14890,
ACS4, AT5G05750, AT3G51130, AT1G51090, PLDP2, AT2G41600, WIP3, AT1G03020, EHB1, cycp3;1, AT5G39560, AT3G21460, AT4G02540, AT3G18150, AT1G80130, CXE13, AT4G10030, AT4G01000, AT1G64890, ADF2, TEX1, AT5G55400, TUA3, AT5G46600, AT1G28660,
AT1G12760, AT4G12825, PAP9, AT2G21130, AT5G22320, AT2G20805, AT2G24230, AT1G32172, ARCK1, AT2G22820, AT1G68770, CLPS5, RAB18, AT3G51280, AT3G57570, LCR9, LHCB6, AT2G35460, CS26, AT5G60142, AT5G64850, PLA2-BETA, AT4G18450, CAM5, GLC,
TTN8, AT5G39570, AT1G08410, AT5G19740, AT4G00467, AT3G42660, AT3G57780, AT3G53065, AT3G07565, AT1G11110, AT5G55893, VEP1, AT3G48460, COR15B, AT1G66510, AT5G15910, AT1G30740, AT4G08555, AT5G14580, AT2G01060, AT5G47830, AT1G11655, AT3G55680, AT5G39370, PAKRP1,
TBL41, AT1G44085, ckl4, PIS2, AT5G02021, AT4G21926, AT2G25735, AT2G43590, AT3G24860, OFP6, SEH1H, PYL12, KNATM, AT4G09560, AT5G41460, MRPL11, AT3G18210, LDL1, MYB86, AT1G07200, AT3G21371, LCR63, AT2G28150, RAB1C, GLR3.4,
AT5G66060, AT1G54420, KEU, AT4G29570, AT2G20635, AT5G18850, EBF1, SAP7, TIM44-1, APEM9, DEAR3, AT4G34930, ATK2, CPK15, AT1G11960, HGPT, AT2G33520, AT2G18193, AT4G26095, UBP25, AT4G22265, AT1G68270, BSK9, HMT3, AT3G50650,
AT1G12440, AT3G03580, AT5G13830, AT4G31470, AT2G25760, AT1G67130, AT3G55690, AT4G14090, AT1G79660, AT3G19520, AT2G44060, GC2, SDS, SERAT1;1, AT3G15180, KT1, AT5G07760, AT4G34695, AT3G60730, AT2G44310, AT4G30940, AT1G06730, AT1G51970, ATI1, AT5G38197,
AT2G24360, RAP2.9, AT1G59660, AT1G19040, AT1G06010, AT1G76170, SD1-29, CDKB1;2, AT5G66150, AT3G55930, AT3G43740, AT1G30350, AT1G08400, AT1G34580, AT3G27860, AT5G62930, AT3G15548, CKS, AT3G04780, SPL12, AT5G49530, AT3G43490, AT3G15520, AT1G47915, AT1G69430,
AT5G61140, AT1G15860, MIR166d, NRPD1A, AT5G27990, AT5G02450, AT5G39000, ECR1, AT3G07010, GRX480, AT1G02270, AT3G16330, PUB17, AT5G22820, PEX12, CYSB, GolS3, U2.2, AT2G09388, AT3G18870, AT3G02750, AT1G25682, AT1G51720, AT1G12064, AT5G42070,
AT1G50740, AT2G42550, AT3G04525, scpl48, SRG1, AT3G16780, PAP8, MYB25, AT1G19400, PIN5, AT2G03490, HFR1, AT5G51360, FAR1, PHB2, CLE43, TL29, GLY3, AT4G18530, PBC2, AT3G14220, AT1G55160, SIP1, AT5G04420, AT2G21820,
AT3G60290, GR1, UBP13, AT2G41610, AT2G19260, PUT5, AIL7, AT5G18970, SLP2, AT4G17760, MRL7-L, SEC15A, AT4G13840, AT4G31290, AT4G15475, AT5G39940, AT1G73480, AT5G38710, AT1G26640, AT1G28685, AT1G17830, MLP28, AT3G16840, ARI8, AT3G27025,
AT5G18540, AT5G37440, NBP35, AT1G13930, RAB1A, AT1G55820, SMAP1, AT1G74410, LGT9, AT4G08868, EGY2, PERK4, AT5G28442, TOM6, THO5, AT1G76590, AT5G44900, AT4G36500, AT5G51130, UBQ14, MCM9, 3xHMG-box2, FRS10, CUE1, TRANS11,
AT1G33230, RWA2, NCRK, AT4G03460, AT1G11608, NPX1, AT4G19130, AT5G11900, AT2G13422, MORF3, AT2G23840, AT1G53935, PHT3;1, AT4G10265, HVA22C, SPS2, AT5G21020, AT3G50380, AT4G14490, AT3G53140, AT1G67310, AT4G11180, TLP1, AT5G63900, Hop2,
AT2G47720, S1P, AT1G80990, AT1G27210, AT1G12500, AT1G80630, AT1G56270, VPS46.1, AT5G16160, AT3G29330, AT2G20930, AT5G19030, AT3G43840, SCAR2, AT2G23118, CYCB1;5, AT5G60670, AT2G46915, XTH6, AT4G07932, PDX1.2, AT1G30250, AT3G27600, AT3G16850, AT5G41450,
AT1G16858, LST8-1, AT2G06562, AT2G42390, MEE4, AT4G39570, MPK4, WRKY75, bHLH093, CYP96A5, PP2-A1, SDN2, AT1G03260, AT5G39630, AT1G07590, AT5G55508, AT2G13430, AT3G21950, AT3G50651, AT2G15270, AT4G38092, AT1G18382, MYB65, TLP-3, Tic20-I,
AT5G04160, AT3G53990, AT2G34300, LEA4-5, AT5G20940, AT5G64780, AT2G39240, POLD4, AT1G16800, AT1G08800, AT2G33170, AT4G32700, GH3.3, AT2G34910, AT2G23171, AT1G29270, LARP6a, MUB5, AT5G37170, ADF11, AT3G09030, CYP707A4, AT3G07150, AT3G54360, AT2G42320,
AT2G42270, AT4G36010, AT3G44840, AT3G05640, RAS1, RL2, AT4G24805, AT1G06720, CYP705A8, AT2G09838, UMAMIT29, AT5G47590, AT5G35290, AT3G24200, AT5G15581, Y14, BUBR1, ASHR2, AT1G05380, AT1G73750, AT4G31460, AT3G03970, AT2G04480, TTG2, CRF7,
AT3G44950, AT1G68500, bZIP16, CBL10, NAR1, AT5G10320, AT5G66755, AT3G28155, AT2G24420, SSI2, AAE12, AT3G51090, IQD11, AT2G37730, AT1G77420, AT1G67328, AT3G11500, SBP3, AT5G44320, TROL, NLA, OFP4, AT1G20810, AT4G16855, NTMC2T5.1,
AT1G04684, PPT2, AT5G58480, GLR2.1, SMP1, AT4G14290, AT5G58610, AT5G49525, AT3G21900, GLX2-5, AT1G10865, AT5G25070, GIK, AT3G51100, AT5G60990, AT2G47350, AT1G64580, GATA6, AT1G26270, AT1G64405, AT2G44800, AT1G78780, PDV1, AT2G39100, AT5G38820,
GSTF10, AT2G01010, AT1G21790, AT3G62530, LCR69, ERF110, AT3G04890, RDUF2, ETP1, AT5G66810, Nek7, AT1G27000, HP6, AT1G10980, MIR158b, AT1G67920, THIC, AT4G08455, BGLU19, APC1, AT3G23170, AT1G72175, MTM1, DCL2, AT1G74840,
MCA1, AT1G59675, LTI78, AT5G22180, AT4G02760, AT4G14746, LBD11, MPK12, MIS12, AT1G28610, AT1G26200, AGL15, AT2G21480, USP, AT4G15242, AT3G46050, KDTA, ZF14, AT4G09530, AT5G57300, AT1G08760, AT2G42520, AT1G28570, AGL75, AT1G66480,
AT3G50280, AT4G13070, AT2G44640, AT3G19340, AT2G03310, AT5G38360, PBC1, AT5G14360, EMB175, CLE14, CRK32, FRI, AT1G29470, AT5G01170, AT1G53640, MYB12, AT3G51510, OEP16-1, RIC3, AT4G17590, AT4G11177, AT5G43950, PHT2;1, LOX5, AT1G13820,
AT1G76020, AT4G10112, AT3G43280, AT1G62975, AT5G22540, AT5G45360, PLAT2, GRF11, AT2G04865, AT4G18060, AT5G46720, CRD1, PHOT2, AT1G07901, AT5G06980, AT1G68080, RNS1, AT1G61500, CHX14, AT4G06534, AT2G36220, LNO1, AT2G03913, RPL3B, SRS2,
AT3G60410, AT3G09585, AT2G27500, AT2G22900, AT5G26740, AT1G80060, VHP2;2, HOS1, AT5G18630, CRF4, FLA8, TRM4, AT2G46930, AT3G55590, AT2G47710, STP6, LCR75, AT1G29041, HAT14, EXO70D1, TOR, AT3G60590, FPF1, AT4G34415, AT2G20723,
AT4G20210, AT5G16200, SPT42, AT2G05260, AT1G09730, AT5G19070, LTP12, AT3G50337, AT4G14280, PYD4, AT1G32950, AT5G66840, AT2G22821, CRY2, AT3G47840, AT2G40860, FZF, AT5G23920, GTE6, APK4, NDP1, AT3G03070, AT4G28140, CLC-D, NRS/ER,
AT4G12382, PAG1, HB-3, SHM4, AT1G24620, GH9B8, MYB3R-4, AT1G61100, AT3G58820, AT4G13330, RECQL2, AT1G04290, MGT7, FtsHi1, AT5G38640, FRS9, AT5G11580, AT2G37810, AT3G46570, AT4G26055, ATCES1, DGAT3, SPH1, AT5G49435, AT1G50270,
TPPF, AT3G09860, AT1G26235, GLX2-1, AT3G26130, AT2G39600, AT3G13840, SLK1, GAUT10, AT1G69080, PPL1, AT2G05830, BZO1, AT5G60470, AT2G06420, AT2G24513, BOR5, MKK10, AT3G26470, TAF6B, GOS12, AT1G63810, AT2G43990, AT5G08440, SPHK2,
AT3G17720, AT4G27720, AT1G77680, MYB99, ANT, CNGC10, AT1G15825, AT5G47380, AT2G01990, AT5G41265, AT4G27840, PELPK2, STIPL1, AT1G32470, AT2G25697, AT5G65960, AT4G01810, AT3G28700, AT1G56345, AT5G55856, AT1G04560, AT4G01985, AT5G11770, AT4G28920, AT5G17210,
AT1G56423, AT5G29070, MEE26, AT5G14210, AT5G62290, AT5G60820, PFI, AT4G23950, AT2G40560, PSB29, CPB, GSTU5, AT2G37585, AT1G02210, AT1G14590, AT3G23660, AT1G45160, AT5G16010, NAD-ME2, DOF6, AT1G49475, AT5G59080, SRO1, AT1G51410, AT1G07840,
NAC050, AT5G17500, YAB5, AT4G36660, AT1G69250, CYP81F2, AT5G20110, AT3G22415, AT1G16520, ROC7, PLIM2b, AT5G57720, AT2G34970, QUA1, AT2G25964, AT1G65030, AT4G31420, AT5G44530, AT5G26330, AT3G13500, NRAMP2, AT5G52390, AT5G42825, AT4G21460, AT3G15200,
AAPT1, XTH12, PYM, ALF4, ETG1, KIN1, NTL8, TBL16, AT3G55573, PNC2, AT4G29440, AT1G44970, AT1G50954, AT4G02725, MTO1, AT1G55630, AT4G16510, IDD5, AT3G05980, AT4G15450, AAP3, NIC2, AT5G24340, AT3G25727, AT2G20835,
AGL23, RGF9, RALFL24, AT1G48145, AT4G38405, EMB1687, IAA28, AT3G17712, AT2G15420, GalAK, AT3G45020, BGLU15, AT1G11770, AN, MYB87, AT2G22340, BZO2H3, AT4G21902, AT2G39650, TRX z, PIP1;4, CB5-A, AT2G38690, AT5G37490, CLPS3,
AT1G36095, AT1G60230, GB2, AT1G16022, AT1G28650, AT5G64450, AT5G12470, AT3G18310, AT3G06160, AT4G20690, AT3G55420, AT5G19370, SYP123, AT4G01700, LTI30, HPR3, AT3G49970, PANK2, AT3G11290, AT1G80940, AT1G63340, AT3G32180, AT1G62730, AT1G52270, AT5G17460,
AT2G43630, AT3G13140, AT3G19630, PAPS3, AT5G27370, AT3G12587, ARF17, ACS8, AT5G34869, ZCF61, AT3G43432, AT3G22510, AT1G55650, AT2G44630, PP2-A3, LOI1, AT5G26790, AT2G43150, AT4G33355, CDT1, AT1G73850, AT5G02710, CAD9, AT2G47960, AT3G23420,
AT5G01850, AT4G28150, TLP2, CUL3, MES6, AT3G51390, SPDS3, AT2G26720, AT3G54366, AT1G78280, AT5G35510, AT1G58170, RABA3, TBL28, MES3, AT2G28720, LCR31, CCR1, AT4G22350, AT2G16660, AT1G01230, AT2G02061, AT4G03610, DRT102, AT1G22470,
AT3G24516, AT2G27310, AT2G35540, AT1G71850, AT5G61710, AT1G71500, AT1G26500, AT2G39540, TOPP9, AT5G38240, SCL30A, AT2G35480, AT4G19190, AT3G45443, APPB1, AT1G70270, AT1G16916, BIL4, AT4G05340, AT2G43930, AT3G13910, MSL3, ELF3, AT4G34300, BETA-VPE,
AT1G75670, AT3G26460, TAS1B, AT2G40116, NFU4, PERK15, AT5G47229, AT1G36030, AT3G42180, RPL3P, AT4G13440, AT4G16190, PIPK11, PGM2, AT5G54067, AT4G01410, LEA3, AT4G37895, AT5G22840, AT2G04090, WCRKC1, AT1G28580, ROC3, AT5G62330, PGPS2,
TET3, RSH2, AT2G03690, AT1G72430, ELC, AT3G25805, AT4G38980, AT4G39838, GAUT15, AT3G05510, AT2G37980, SPPL3, AT5G61940, AT5G65620, AT1G79160, AT1G17940, CRSH, AT5G19640, AT5G44710, AT3G12502, MC1, GALS1, AT4G26550, AGF1, AT2G17630,
AT1G10350, ATS2, AT4G02040, AT3G25990, AT1G73530, AT4G07524, AT5G10700, scpl50, AT1G45180, AT1G68700, AT3G63340, AT5G61412, AT5G25850, TRX-M4, CASP1, AT1G11390, AT3G26930, AT1G07870, AT5G01290, AT4G33980, AT4G14300, AT2G41120, RLP32, ATU2AF35A, ACT8,
AT5G67020, AT5G05790, AT1G05030, AT2G05765, CRF3, AT4G27510, AT5G63830, AT3G43250, AT3G55570, AT3G61540, AT3G61010, GSTF11, AT4G21920, AT2G05645, CEL5, AT1G71828, AT1G03620, SPY, SCL14, BZIP25, AT2G04080, AT5G65880, ADK1, CXIP4, TH1,
AT5G66780, AT3G11960, AT2G28460, HCD1, ERD3, EPS1, PDIL1-5, AT1G49500, AT4G11270, AT3G53170, AT2G14378, AT5G58510, AT2G35970, AT1G11125, AT4G35030, AT5G23989, NTMC2T4, PELPK1, SAUR27, AT3G03847, AT4G18520, HSF1, AT1G19025, AT4G19720, AT2G23400,
LUT1, AT5G17590, AT1G58225, AT4G19480, AT1G61750, MOT2, HSFA9, AT2G38430, AT2G44175, AT5G16420, AT3G42148, AGD6, AT1G19530, GG1, PP7, AT4G11876, AT1G15430, AT3G25577, EXPB1, AT2G37580, Cpn60alpha2, OPT4, AT5G34871, AT2G40760, AT3G61200,
PRA1.B2, AT5G63820, G6PD5, AT4G25707, AT2G43580, mtHsc70-1, TRM20, AT2G37780, AT5G45573, COR47, emb1187, AT1G75388, MIR868, AT5G14050, AT5G58520, AT5G14540, UMAMIT26, AT2G25355, AT1G64150, PORB, AT1G59833, MT1A, LAC16, CAK4, AT5G23610,
AT1G76700, SRF8, AT4G32120, AT4G13550, AT4G21930, AT5G22545, PP2A-1, AT4G18680, AT3G62380, PFD1, CYP76C6, SCAMP2, AT5G42910, FRS6, AT1G18430, AT2G21237, EHD2, AT3G51220, AT2G25737, AT1G77830, CESA5, RECQ4A, VPS35C, BGLU3, AT5G36210,
SLOMO, AT5G47690, UGT72B3, AT5G38720, XIP1, CYP705A4, CIPK22, AT4G17100, AT4G00525, 4CL8, AT1G19110, TBL20, AT2G13960, ATGSTF13, AT4G23420, RKL1, SERPIN1, AT1G03730, PUP14, AtIPCS3, ABCE2, AT4G17140, AT3G07750, UBC17, NAC066,
MKK9, AT1G22830, UBP7, AT3G25080, PYL13, AT5G48020, RCAR1, PI-4KBETA2, AT4G15690, MCM8, AT3G31051, AT3G01850, AT2G47680, GTR1, SYP21, AT1G56085, AT3G10439, AT5G28660, MLP328, AT5G57080, AT2G40200, AT2G28990, CIP7, XTH13, COX6B,
AT1G31050, SQP2, RP1, AT1G61620, NDF5, AT1G37162, UBL5, PHS1, AT5G13070, AT4G34332, TOP3A, GLIP6, AT3G06770, AT2G20940, AT5G19840, AT3G42728, AT3G53400, AT3G07870, AT5G19100, AT2G06500, sks5, CPR1, AT2G41178, ABCG5, AT1G12890,
AT3G25060, GSTU20, AT3G44280, AT4G16490, AT1G60525, AT1G05740, AT4G38401, AT5G23900, GSTU7, AT2G44830, DRP3B, SAT32, AGL65, NRPB9B, MAPKKK18, TMT2, LON2, AT1G78010, CYP718, AT1G53210, BT3, EXO70H3, AT4G13220, SPS2F, AT1G27710,
AT4G22460, AT2G36320, SK14, AT1G77780, AT1G54290, AT3G45965, AT5G59140, AT1G78560, FRUCT5, AT5G67170, RLP33, AT4G09640, SUT2, AT4G36580, AT2G01970, AT2G38730, AT4G28005, AT5G42570, SDH2-1, APE1, AT3G60805, ATHXK4, PAC, AT5G59760, AT5G57887,
AT3G11950, AT1G24320, ASPGA1, AT3G01570, WRKY15, AT5G63930, AT2G46535, AT1G62301, AT4G13955, AT1G34220, BSK10, EDA10, AT5G33330, AT3G09310, SIB1, AT1G11380, AT5G27470, AT5G52550, AT3G46730, AT5G41950, AT2G36570, AT3G45040, GTB1, AT2G28625, AT3G25573,
BET10, CAF1b, BARD1, AT1G72160, CKL13, AT3G50845, AT3G12440, AT5G51490, ABR1, AT4G30780, AT5G27510, AT1G33270, TIM13, PAB7, TCP17, AT3G41761, AT1G21010, RCD1, AT2G19780, AT1G08165, BIG, AT3G25880, HDH, PnsB5, MCT2,
AT4G38090, AT2G35450, AT2G34370, AT4G28200, ROPGEF11, LOH1, GT18, ZWI, PRS3, AT4G28160, AT5G45410, AT3G26490, AT1G72170, APG8A, PRA1.G1, AT5G53260, AT5G22090, PFK7, AT4G26540, AT3G03290, CYP81D5, AT4G18650, AT3G09870, GAUT6, AT2G10602,
AT2G43110, AT1G78620, SAUR29, AT1G32337, AT3G44140, AT3G06170, AT3G11773, AT2G41342, AT3G01210, AT1G19410, AT2G22155, AT1G62010, AT4G24550, sks17, GulLO2, QUL1, AT2G45590, AT3G46630, AT1G27150, AT5G49380, AT2G20495, AT1G01440, AT5G56140, MIR172b, SS1,
AT1G13350, MTR4, AT3G18250, AT1G72240, PRF5, AT5G38670, AT3G57880, ER, BRCC36A, CLE19, AT2G31990, AT3G27220, WRKY68, AT5G34780, AT3G32160, DRIP1, EML3, AIRP2, AT1G23270, AT4G31430, PERK7, AT1G48745, AT1G67620, EDA30, AT4G30830,
HAI3, AT2G46520, AT5G55600, AT3G57540, AT5G16280, AT3G11505, AT5G66710, ABCI19, AT3G17080, AT4G04340, AT1G67950, AT4G29250, AT3G15250, AT4G13400, AT5G42850, AT3G02640, AT1G50450, ATK1, AT4G19240, AT5G38730, AT3G04140, AT5G59240, AT5G19230, AT5G35930, MIR848,
PAB6, AHP5, AT1G44125, GRF10, ATECP31, AT3G62620, AT1G67360, AT3G27140, AT1G51405, MAPKKK7, AT1G28900, AT4G34412, AT4G30650, AT2G38630, ATGP4, AT5G55410, ATXRCC1, BOP1, SPPL4, AT3G58180, AT5G51090, AT2G37310, AT5G47360, AT2G34050, SQS2,
AT1G08530, AT4G31480, AT2G47120, AT5G44680, AT4G39952, NPC5, CXIP1, AT5G55330, MTHFR1, CYCD3;1, RD2, CRF2, AT1G62330, AT3G48120, AT3G03990, TPI, AT4G11845, AT3G57157, AT2G32040, RPB5E, AT4G33370, BGLU42, AT5G08540, AT1G53400, AT1G48330,
TLL1, AT4G12600, AT2G15320, AMY3, RFC3, AT5G32590, emb2742, AT1G10770, AT2G18190, AT4G09580, AT5G16550, PEX1, AT2G21090, ROS3, AT3G01560, NAGS1, SOS2, GLR1.4, AT2G40780, AT3G24840, AT1G68070, AT5G44565, AT4G30460, AT5G35100, MHX,
AT2G42240, AT5G44330, AT5G61330, CRCK3, CTF18, IRT2, AT5G06865, AGP23, MORF1, ATB BETA, AT5G54720, AT1G45234, ACA4, AT1G19960, BPM1, NRP1, AT1G02070, AT5G14080, AT4G14096, PRA1.B1, AT1G71760, AT5G55450, AT2G24560, AT1G67820, AT1G33860,
POM1, AT5G43680, SULTR3;1, AT2G23348, AT3G59052, AT1G33170, LRS1, OBP1, AT5G35460, AT5G46020, GH3.1, CLE41, SKIP5, AT3G24490, AT2G20784, AT5G47290, EDS1, AT3G17430, AT5G53080, AT1G59550, AT4G22410, AT5G05550, AT5G62350, B73, AT4G37820,
THH1, AT2G17845, AT3G17130, FIO1, HKL3, NUDX1, AT2G43445, YSL5, AT5G11650, AT1G01970, HAG1, MAN1, XIB, AT5G12000, RIC1, AT5G62660, GONST2, RTFL19, AT3G01950, CSD2, AT1G16840, AT1G61390, AT1G22720, AT3G28980, AT3G60540,
RAP2.1, PUB22, AT5G17570, AT4G01400, AT3G63360, AT5G06165, AT5G65290, AT2G41550, AT5G49110, SAUR26, AT3G20720, AT3G48550, AT4G09647, AT1G01990, RP2, VIP2, AT3G07480, AT-P4H-1, NAC058, DPBF2, AT3G55290, AT1G70400, AT1G77940, AT3G60300, AT3G11530,
AT4G24130, PUM24, CUC1, AT3G42150, AT2G47690, AT3G43480, AT2G01710, AT2G05812, CXE12, AT4G22380, AT1G76640, PUX3, OHP, AT1G05140, AT4G22160, PDE247, AT1G70650, AT5G67090, AT4G14000, AT3G60980, AT5G44720, TCP11, SEN2, GSTU6, AT5G13200,
AT5G43211, AT4G35810, AT1G11560, GAUT1, AT1G80980, AT4G27590, SYP32, AT1G11850, PHT1;9, AT4G35820, AT3G30247, HDA6, AT3G49420, TBL25, AT5G28642, AT3G01572, AT2G34590, AT3G43580, UBC12, AT4G08540, RD20, AT2G16595, P4H2, AT4G34760, WRKY59,
bZIP44, AT2G03230, PRORP3, AT3G05940, CYP705A15, MSH6, AT3G52470, CHR1, BGAL3, AT4G18070, AT3G22070, AT1G54920, ATX1, AT4G39550, BSK3, AT1G79570, CPK4, ABCB9, AT1G21350, AT3G10350, emb2411, AT3G01860, AT1G75870, AT5G43410, AT2G34060
